Organism: Canis lupus familiaris
Source: Gene Ontology annotations
Aspect: molecular function
Evidence codes: EXP inferred from experiment; IBA biological aspect of ancestor; IEA electronic annotation

Genes annotated directly (3):
- INPP5A (inositol polyphosphate-5-phosphatase A): enables, EXP PMID:8198557; IEA
- INPP5B (inositol polyphosphate-5-phosphatase B): enables, IEA
- SYNJ2 (synaptojanin 2): enables, IBA

GO term: inositol-1,4,5-trisphosphate 5-phosphatase activity
Catalysis of the reaction: 1D-myo-inositol 1,4,5-trisphosphate + H2O = 1D-myo-inositol 1,4-bisphosphate + phosphate.
Identifier: GO:0052658
Parent terms: is a inositol-polyphosphate 5-phosphatase activity
